Organism: Escherichia coli K-12
Source: Gene Ontology annotations
Aspect: molecular function
Evidence codes: IBA biological aspect of ancestor

Genes annotated directly (1):
- rapA (RNA polymerase-binding ATPase and RNAP recycling factor): enables, IBA

GO term: chromatin binding
Binding to chromatin, the network of fibers of DNA, protein, and sometimes RNA, that make up the chromosomes of the eukaryotic nucleus during interphase.
Identifier: GO:0003682
Parent terms: is a binding
